Organism: Caenorhabditis elegans
Source: WormEnrichr library KEGG 2019
Set type: genes taking part in a curated pathway

Genes (12):
- tyms-1 (Thymidylate synthase)
- alh-3 (10-formyltetrahydrofolate dehydrogenase)
- F38B6.4 (Phosphoribosylglycinamide formyltransferase)
- Y106G6E.4 (putative 5-formyltetrahydrofolate cyclo-ligase)
- metr-1 (putative methionine synthase)
- mthf-1 (putative methylenetetrahydrofolate reductase (NADPH))
- gcst-1 (Aminomethyltransferase)
- atic-1 (Bifunctional purine biosynthesis protein ATIC;Phosphoribosylaminoimidazolecarboxamide formyltransferase)
- dhfr-1 (Putative dihydrofolate reductase)
- dao-3 (C-1-tetrahydrofolate synthase, cytoplasmic)
- K07E3.4 (formate--tetrahydrofolate ligase)
- mel-32 (Serine hydroxymethyltransferase)

Gene list: One carbon pool by folate
